Set: PMC2988769-1471-2180-10-275-S13.XLS-Commonly Up -GO Classified-Unnamed 2
Species: Homo sapiens
Database: Enrichr library Rummagene signatures
Study: PMC2988769
Set type: gene sets mined from supplementary tables of open-access papers
Resource: https://rummagene.com/

Labelled up (44):
ADORA2B, APBB3, ATP1B1, CCL8, CKS2, CLCF1, CLDN1, CSRP2, DCBLD2, DIO3, DUSP4, EDN1, FLT3, HES1, HOXA5, HSD11B1, IL23A, ITIH1, JUN, MAP3K4, NFKB1, NLRP2, NLRP7, PAM16, RAB20,
RAF1, RAPGEF3, RHCG, RNF8, SLC19A2, SLC22A14, SLC25A20, SLC2A14, SLC2A3, SLC2A6, SOCS3, SOD2, SPP1, ST8SIA1, TEAD1, TNFSF14, TXNRD3, VEGFA, ZEB1
